Organism: Mus musculus
Source: CellMarker 2.0
Tissue: Peripheral blood
Condition: normal

Marker genes (4):
- Cd3e (CD3 antigen, epsilon polypeptide): reported as CD3; experiment (PMID 24370645, 34106206)
- Cd4 (CD4 antigen): experiment (PMID 27009448)
- CD8: experiment (PMID 27009448)
- Tcirg1 (T cell, immune regulator 1, ATPase, H+ transporting, lysosomal V0 protein A3): reported as TIRC7; experiment (PMID 35222353)

Cell type: T cell, Peripheral blood
Cell Ontology: CL:0000084
Papers: Tinospora cordifolia as a protective and immunomodulatory agent in combination with cisplatin against murine visceral leishmaniasis. Experimental parasitology 2013 (PMID 24370645) | Single-cell RNA sequencing reveals molecular and functional platelet bias of aged haematopoietic stem cells. Nature communications 2016 (PMID 27009448) | VISTA is an activating receptor in human monocytes. The Journal of experimental medicine 2021 (PMID 34106206) | Immune Regulatory 1 Cells: A Novel and Potent Subset of Human T Regulatory Cells. Frontiers in immunology 2022 (PMID 35222353)
